Organism: Homo sapiens
Source: miEAA, RNALocate mature

microRNAs (68):
- hsa-miR-532-5p
- hsa-let-7a-5p
- hsa-miR-574-3p
- hsa-miR-106b-5p
- hsa-miR-324-3p
- hsa-miR-425-3p
- hsa-miR-24-3p
- hsa-miR-93-3p
- hsa-let-7b-5p
- hsa-let-7e-5p
- hsa-miR-16-5p
- hsa-let-7f-5p
- hsa-miR-99a-5p
- hsa-miR-23b-3p
- hsa-miR-200b-3p
- hsa-miR-30d-5p
- hsa-miR-125a-5p
- hsa-miR-181b-5p
- hsa-miR-22-3p
- hsa-miR-103a-3p
- hsa-let-7i-5p
- hsa-miR-200c-3p
- hsa-miR-93-5p
- hsa-miR-15b-5p
- hsa-miR-26a-5p
- hsa-miR-15a-5p
- hsa-miR-99b-5p
- hsa-miR-21-5p
- hsa-miR-484
- hsa-miR-31-5p
- hsa-miR-20a-5p
- hsa-miR-193b-3p
- hsa-miR-92a-3p
- hsa-miR-125b-5p
- hsa-miR-342-3p
- hsa-miR-320a-3p
- hsa-miR-1275
- hsa-miR-25-3p
- hsa-miR-19a-3p
- hsa-miR-18a-5p
- hsa-miR-29a-3p
- hsa-let-7g-5p
- hsa-miR-27a-3p
- hsa-miR-106a-5p
- hsa-miR-17-5p
- hsa-miR-182-5p
- hsa-miR-30a-5p
- hsa-miR-191-5p
- hsa-miR-107
- hsa-miR-151a-3p
- hsa-miR-27b-3p
- hsa-miR-23a-3p
- hsa-miR-224-5p
- hsa-miR-372-5p
- hsa-miR-148a-3p
- hsa-miR-100-5p
- hsa-miR-221-3p
- hsa-miR-454-3p
- hsa-miR-1307-3p
- hsa-miR-494-3p
- hsa-miR-30c-5p
- hsa-miR-324-5p
- hsa-let-7d-5p
- hsa-miR-1260a
- hsa-miR-188-5p
- hsa-miR-20b-5p
- hsa-miR-196b-5p
- hsa-miR-19b-3p

microRNA set: Nucleolus
